Organism: Homo sapiens
Source: Harmonizome dataset COSMIC Cell Line Gene Mutation Profiles
Set type: cell line
Association: gene-cell line associations by mutation of gene in cell line
Measurement: gene mutation by data aggregation

Genes (322):
CCDC144CP, HYDIN, COL24A1, PRSS8, ZNF398, PRR14L, NLRC5, EBLN2, FAT1, HIVEP3, FAM204A, DTL, PZP, RPS15, SART1, NDUFA10, EXOC2, NAAA, ZNF221, CNTLN, SLC27A6, C2CD4B, R3HDM2, DDX3X, ABCA3,
ABHD1, PCDHGA3, LMLN, KMT2D, TPRN, LTBP4, FILIP1, SLC26A5, LRRC14B, PMP22, NUP88, GPR158, MAST2, PLIN2, ZMIZ1, ZNF536, CYP4F2, PRSS23, SETDB2, DSC2, CDC20B, TRIO, B4GALT2, EPB41L1, CIB2,
GMPR2, TTN, ZXDC, TNNT1, SORL1, DCHS2, CFAP46, TEC, WAS, MORN2, TINAG, DHX16, TP53BP2, LAMB4, FOXJ1, L3MBTL1, COL20A1, EFCAB5, LENG8, AAAS, PRR23C, MYO7A, ADH6, TRAK1, H1-2,
NOS1AP, MFN2, CELSR1, FRMPD3, SLC12A5, ZMYND8, PCBP1, ZFHX2, H2AC11, ITGAL, SCARB1, ARHGAP11A, DHRS4L2, VTI1B, CLEC1A, SH3PXD2A, CDAN1, TOPORS, MEGF10, FCMR, TEX15, NKTR, C7, EIF4A1, CCDC82,
NWD2, PTPDC1, BTBD9, CYB5R5, PARP14, GJC1, DDHD2, DTD1, PCDHB16, GNAS, SLC43A1, PAICS, MN1, ARHGAP6, KCND3, ZNF512, ITGA6, PTPRH, C1QTNF3, OCSTAMP, MICA, MAGEC2, TTYH3, HRNR, SLC22A9,
IGSF3, ARID5B, SLCO6A1, HPSE2, IFT172, PKN2, CDC42BPB, ADGRL1, GLI1, SNRPB, BLVRA, ABHD12, ANO8, OMP, SPAG17, DOCK10, YLPM1, ZNF557, KIT, COL6A6, SIN3B, PIK3R1, ACR, NINL, RASGRP3,
EPO, OR10G8, DSCAML1, NPL, LRP2, TMEM106A, D2HGDH, SLA2, WNK2, PRKCQ, LYZL1, PDE6C, SDAD1, ASXL3, EVC, CENPE, PF4, MFHAS1, SCIN, AVPR1B, RALBP1, TP53, AFF4, MYC, ATF4,
IMPA2, TIPRL, HNRNPM, COL6A3, LRRC8C, ADGRL4, DRC11, TNFRSF8, CDH17, EPHB4, LACTB2, FKBP9, PKP2, RPS10, ZNF766, DHX15, GNAI2, CNOT3, ADAM32, RAG2, SLC25A16, ST7, TMEM184C, ACTN1, ICOS,
KRTAP19-8, HCRTR2, SLC39A4, LPAR3, DCP1A, OTOF, THAP9, CCNJ, CSMD1, SHB, NID2, FDFT1, ACTR3B, ACY3, PDE4A, CEP128, POM121C, PARVB, ABCA7, SYCP2, SYF2, RAPGEF2, KANSL3, RAD51AP2, PHLPP2,
METTL3, POLR1A, AGBL3, NLRP1, RIPOR1, SLC22A1, TYW2, SOCS6, GOLGA3, SLC38A6, UGT2B28, GPLD1, PRDM9, HIPK4, SOX5, CCDC158, FUT6, DMBT1, MIER3, RNF126, METRNL, ELMOD2, IREB2, TSHZ3, CSMD2,
FHOD1, FLNB, SPINK8, PEAR1, PIP, NFS1, SPN, LRFN2, TREH, ARHGEF26, CCND3, AKAP3, RAPH1, EPHX1, CELSR2, HEBP1, TGM1, GTF3C2, MRM2, PRDM16, SIK1, PPP1R12C, DNMBP, PELI3, RAPGEF6,
IGSF10, ORC3, TMEM52, MROH7, SEPTIN10, ESX1, GOLGA2, RDX, XKR4, MICAL3, NAALAD2, OR52N2, FANCA, CACNA1I, MYO5B, MAP3K21, DDX60, SSTR4, COCH, UGT1A5, CCDC88C, OR10G7, SCAF11, CDK5RAP2, SOS2,
ZNF280D, OSGIN1, PATJ, SPOCD1, TMEM239, KMT2C, ID3, OR10J1, TRMT44, GPR37, ATAD2, CCT5, NPAS1, GPR173, AKAP12, CECR2, SLC17A6, MYH3, CELF3, SYCP2L, KCNT2, CEP97

Gene list: BL-70
Human Burkitt lymphoma cell line; established from the tumor tissue at relapse of a 16-year-old Caucasian boy with Burkitt lymphoma. (BRENDA Tissue and Enzyme Source Ontology, BTO_0003855)
